Organism: Mus musculus
Source: miEAA, GO Annotations indirect mature

microRNAs (45):
mmu-miR-653-5p mmu-miR-466a-5p mmu-miR-1187 mmu-miR-26a-5p mmu-miR-466c-3p mmu-miR-539-5p mmu-miR-466l-5p mmu-miR-466e-5p mmu-miR-511-3p mmu-miR-19b-3p mmu-miR-1b-5p mmu-miR-297b-3p mmu-miR-466n-5p mmu-let-7b-5p mmu-miR-466d-3p mmu-miR-9-5p mmu-miR-466p-3p mmu-miR-883a-5p mmu-miR-466p-5p mmu-miR-324-3p mmu-miR-466m-3p mmu-miR-5098 mmu-miR-466a-3p mmu-miR-149-5p mmu-miR-339-5p
mmu-miR-24-3p mmu-miR-466e-3p mmu-miR-196a-5p mmu-miR-340-5p mmu-miR-467g mmu-miR-327 mmu-miR-124-3p mmu-miR-5125 mmu-miR-706 mmu-miR-466d-5p mmu-miR-466o-3p mmu-miR-3473c mmu-miR-466k mmu-miR-466b-3p mmu-miR-541-5p mmu-miR-1198-5p mmu-miR-1943-5p mmu-miR-466i-5p mmu-miR-184-3p mmu-miR-301b-3p

microRNA set: grooming behavior (GO:0007625)
